PIP3(16:0/16:1(9Z))
Homo sapiens, Harmonizome dataset HMDB Metabolites of Enzymes

Link: http://www.hmdb.ca/metabolites/HMDB10148
Set type: metabolite
Association: protein-metabolite associations by manual literature curation
Measurement: association by literature curation

Genes (81):
- PTDSS2 (phosphatidylserine synthase 2)
- PLCXD1 (phosphatidylinositol specific phospholipase C X domain containing 1)
- ATP10B (ATPase phospholipid transporting 10B (putative))
- PLCD3 (phospholipase C delta 3)
- ATP11B (ATPase phospholipid transporting 11B (putative))
- PIGF (phosphatidylinositol glycan anchor biosynthesis class F)
- PLSCR5 (phospholipid scramblase family member 5)
- PLCD1 (phospholipase C delta 1)
- PIGA (phosphatidylinositol glycan anchor biosynthesis class A)
- PLSCR1 (phospholipid scramblase 1)
- PLCG1 (phospholipase C gamma 1)
- PLTP (phospholipid transfer protein)
- PISD (phosphatidylserine decarboxylase)
- PIK3CA (phosphatidylinositol-4,5-bisphosphate 3-kinase catalytic subunit alpha)
- PIGN (phosphatidylinositol glycan anchor biosynthesis class N)
- PIGT (phosphatidylinositol glycan anchor biosynthesis class T)
- ATP10A (ATPase phospholipid transporting 10A (putative))
- PITPNM2 (phosphatidylinositol transfer protein membrane associated 2)
- PIGB (phosphatidylinositol glycan anchor biosynthesis class B)
- PIP4P2 (phosphatidylinositol-4,5-bisphosphate 4-phosphatase 2)
- PIGS (phosphatidylinositol glycan anchor biosynthesis class S)
- PITPNA (phosphatidylinositol transfer protein alpha)
- PLEKHA8 (pleckstrin homology domain containing A8)
- PLCB4 (phospholipase C beta 4)
- PITPNB (phosphatidylinositol transfer protein beta)
- ATP8B1 (ATPase phospholipid transporting 8B1)
- PIGC (phosphatidylinositol glycan anchor biosynthesis class C)
- PIGM (phosphatidylinositol glycan anchor biosynthesis class M)
- PLCXD3 (phosphatidylinositol specific phospholipase C X domain containing 3)
- PIK3CD (phosphatidylinositol-4,5-bisphosphate 3-kinase catalytic subunit delta)
- ATP8B4 (ATPase phospholipid transporting 8B4 (putative))
- INPP5D (inositol polyphosphate-5-phosphatase D)
- PIGY (phosphatidylinositol glycan anchor biosynthesis class Y)
- ATP11A (ATPase phospholipid transporting 11A)
- PLCG2 (phospholipase C gamma 2)
- PIK3CG (phosphatidylinositol-4,5-bisphosphate 3-kinase catalytic subunit gamma)
- PREX1 (phosphatidylinositol-3,4,5-trisphosphate dependent Rac exchange factor 1)
- PLCH2 (phospholipase C eta 2)
- PLCD4 (phospholipase C delta 4)
- PIGU (phosphatidylinositol glycan anchor biosynthesis class U)
- PITPNM1 (phosphatidylinositol transfer protein membrane associated 1)
- INPPL1 (inositol polyphosphate phosphatase like 1)
- PTEN (phosphatase and tensin homolog)
- PIK3CB (phosphatidylinositol-4,5-bisphosphate 3-kinase catalytic subunit beta)
- PIGH (phosphatidylinositol glycan anchor biosynthesis class H)
- PLSCR4 (phospholipid scramblase 4)
- CAVIN2 (caveolae associated protein 2)
- PLCXD2 (phosphatidylinositol specific phospholipase C X domain containing 2)
- PIGZ (phosphatidylinositol glycan anchor biosynthesis class Z (Gwada blood group))
- PIGL (phosphatidylinositol glycan anchor biosynthesis class L)
- ACAP1 (ArfGAP with coiled-coil, ankyrin repeat and PH domains 1)
- PLSCR2 (phospholipid scramblase 2)
- ATP8B3 (ATPase phospholipid transporting 8B3)
- ATP11C (ATPase phospholipid transporting 11C (ATP11C blood group))
- PLCB3 (phospholipase C beta 3)
- PLCZ1 (phospholipase C zeta 1)
- PIGQ (phosphatidylinositol glycan anchor biosynthesis class Q)
- PLSCR3 (phospholipid scramblase 3)
- PLCB1 (phospholipase C beta 1)
- PIGO (phosphatidylinositol glycan anchor biosynthesis class O)
- PIGW (phosphatidylinositol glycan anchor biosynthesis class W)
- PLCH1 (phospholipase C eta 1)
- ATP10D (ATPase phospholipid transporting 10D (putative))
- CNGA4 (cyclic nucleotide gated channel subunit alpha 4)
- PIGG (phosphatidylinositol glycan anchor biosynthesis class G (EMM blood group))
- PIK3C3 (phosphatidylinositol 3-kinase catalytic subunit type 3)
- PIP4P1 (phosphatidylinositol-4,5-bisphosphate 4-phosphatase 1)
- PTDSS1 (phosphatidylserine synthase 1)
- ATP8A2 (ATPase phospholipid transporting 8A2)
- PIGV (phosphatidylinositol glycan anchor biosynthesis class V)
- ASAP1 (ArfGAP with SH3 domain, ankyrin repeat and PH domain 1)
- PIGX (phosphatidylinositol glycan anchor biosynthesis class X)
- ATP8A1 (ATPase phospholipid transporting 8A1)
- PITPNC1 (phosphatidylinositol transfer protein cytoplasmic 1)
- ATP8B2 (ATPase phospholipid transporting 8B2)
- PLCE1 (phospholipase C epsilon 1)
- PLCB2 (phospholipase C beta 2)
- TPTE2 (transmembrane phosphoinositide 3-phosphatase and tensin homolog 2)
- PITPNM3 (PITPNM family member 3)
- ATP9A (ATPase phospholipid transporting 9A)
- PLA1A (phospholipase A1 member A)
